Organism: Caenorhabditis elegans
Source: WormEnrichr library Coexpression Predicted GO Molecular Function 2018
Set type: genes predicted for the term from their co-expression with genes already linked to it

Genes (132):
sad-1, nsy-4, sup-12, aakb-1, ceh-48, snr-1, exc-4, ceh-16, syd-1, gldi-4, egl-30, unc-108, ttyh-1, exc-9, pmk-2, sec-61.G, mbk-2, epc-1, cog-1, F54E7.9, rab-19, rgl-1, lgl-1, unc-129, ceh-88,
cpna-5, rnf-121, lgg-2, pros-1, hrpa-2, pat-9, cyn-5, klc-2, C56E6.2, rsp-6, T10B5.4, fkb-1, tth-1, F47G4.4, syd-9, fox-1, nono-1, goa-1, snf-1, cnb-1, sek-1, ugt-50, syd-2, lin-26, mig-2,
maea-1, ubc-3, htz-1, ife-2, his-71, eya-1, unc-97, marc-4, cap-2, rgs-1, cwn-2, mig-15, ceh-20, gnrr-2, sqst-1, pha-4, unc-5, rho-1, ags-3, fkb-2, pmk-3, unc-115, pptr-1, his-72, dsh-1,
Y54G11A.9, gtf-2A2, sox-2, F10E7.9, nuaf-6, rab-14, daf-19, Y57G11C.33, lsy-22, dpy-30, madd-2, dpy-27, efn-2, unc-120, mig-10, Y48A6B.3, ced-10, lsy-2, cfz-2, atf-6, pab-2, unc-130, hmg-1.2, gna-1, tbb-4,
sucl-1, unc-86, garr-1, atf-2, ceh-32, let-60, mec-8, pmk-1, hst-3.2, trpp-1, inx-2, cst-1, mapk-15, arf-1, dct-1, ife-4, puf-9, rabr-1, mls-2, elof-1, hbl-1, jmjd-3.1, cap-1, pkn-1, hrpa-1,
rsp-4, elt-6, dlg-1, ldb-1, atat-2, alr-1, C17H11.6

Set: purine ribonucleoside binding (GO:0032550)
